Gene set: Cyclin, N-terminal
Species: Homo sapiens
Database: Harmonizome dataset InterPro Predicted Protein Domain Annotations
Link: https://www.ebi.ac.uk/interpro/entry/IPR006671
Set type: protein domain
Association: protein-protein domain associations by sequence similarity to domain signatures
Measurement: association by computational motif search

Genes (32):
CABLES2, CCNJ, CNTD1, CCNP, CCNB2, CCNT1, CCNYL1, CCNT2, CCNG2, CCNB1, CCNE1, CCNE2, CCNJL, CCNL1, CCNQ, CCNO, CCNI2, CCNA1, CCND3, CCND2, CCNK, CCNC, CCNF, CABLES1, CCNB3,
CCNL2, CCNA2, CCNY, CCND1, CCNH, CCNG1, CCNI
